regulation of hematopoietic stem cell differentiation
Gallus gallus, Gene Ontology annotations

Any process that modulates the frequency, rate or extent of hematopoietic stem cell differentiation.

Identifier: GO:1902036
Synonyms: regulation of haematopoietic stem cell differentiation; regulation of haemopoietic stem cell differentiation; regulation of hemopoietic stem cell differentiation
Parent terms: is a regulation of hematopoietic progenitor cell differentiation; is a regulation of stem cell differentiation
Regulates: regulates hematopoietic stem cell differentiation
Child terms with annotated genes: negative regulation of hematopoietic stem cell differentiation (3)
Aspect: biological process
Evidence codes: IEA electronic annotation

Genes annotated directly: involved in, IEA (4):
- YTHDF2 (YTH domain family, member 2)
- PRKDC (protein kinase, DNA-activated, catalytic polypeptide)
- EIF2AK2 (eukaryotic translation initiation factor 2 alpha kinase 2)
- PUS7 (pseudouridine synthase 7)

Further genes annotated to more specific terms (3):
NFE2L2, HSPA9, TCF15
